GO term: Y-form DNA binding
Species: Homo sapiens
Database: Gene Ontology annotations
Description: Binding to a DNA segment shaped like a Y. This shape occurs when DNA contains a region of paired double-stranded DNA on one end and a region of unpaired DNA strands on the opposite end.
Identifier: GO:0000403
Synonyms: splayed Y-form DNA binding
Parent terms: is a DNA secondary structure binding
Aspect: molecular function
Evidence codes: IBA biological aspect of ancestor; IDA direct assay

Genes annotated directly (5):
- RAD18 (RAD18 E3 ubiquitin protein ligase): enables, IDA PMID:18363965
- MEN1 (menin 1): enables, IDA PMID:15331604; IBA
- TIPIN (TIMELESS interacting protein): enables, IBA
- BLM (BLM RecQ like helicase): enables, IDA PMID:11735402
- WRN (WRN RecQ like helicase): enables, IDA PMID:11735402; IDA PMID:17715146; IDA (part of telomeric D-loop disassembly; occurs in chromosome, telomeric region) PMID:26420422
